# congenital bile acid synthesis defect 4

Organism: Xenopus laevis
Source: Alliance of Genome Resources disease annotations
Evidence codes: IEA electronic annotation

A congenital bile acid synthesis defect characterized by intrahepatic cholestasis, malabsorption of fat and fat-soluble vitamins, decreased serum cholesterol, and increased levels of THCA in bile, serum and urine that has material basis in homozygous mutation in the AMACR gene on chromosome 5p13.

Associated genes (1):
- amacr.L (alpha-methylacyl-CoA racemase L homeolog): implicated via orthology, IEA based on AMACR (Hsa)

Identifier: DOID:0111068
Synonyms: Cbas4; intrahepatic cholestasis with defective conversion of trihydroxycoprostanic acid to cholic acid; Trihydroxycoprostanic acid in bile
Parent terms: is a congenital bile acid synthesis defect; is a intrahepatic cholestasis; is a peroxisomal disease
